GO term: ribonucleoside-diphosphate reductase activity, glutaredoxin disulfide as acceptor
Species: Homo sapiens
Database: Gene Ontology annotations
Description: Catalysis of the reaction: 2'-deoxyribonucleoside diphosphate + glutaredoxin disulfide + H2O = ribonucleoside diphosphate + glutaredoxin.
Identifier: GO:0036175
Parent terms: is a ribonucleoside-diphosphate reductase activity
Aspect: molecular function
Evidence codes: IEA electronic annotation

Genes annotated directly (2):
- RRM1 (ribonucleotide reductase catalytic subunit M1): contributes to, IEA
- RRM2 (ribonucleotide reductase regulatory subunit M2): contributes to, IEA
